autosomal recessive spinocerebellar ataxia 8
Mus musculus, Alliance of Genome Resources disease annotations

An autosomal recessive cerebellar ataxia characterized by slowly progressive neurodegeneration resulting in gait ataxia and other cerebellar signs, spasticity, secondary musculoskeletal abnormalities, and ocular movement anomalies that has material basis in homozygous or compound heterozygous mutation in SYNE1 on chromosome 6q25.2.

Identifier: DOID:0111618
Synonyms: Arca1; autosomal recessive ataxia, Beauce type; Autosomal Recessive Cerebellar Ataxia Type 1; recessive ataxia of Beauce; SCAR8; SYNE1-related autosomal recessive cerebellar ataxia
Parent terms: is a autosomal recessive cerebellar ataxia
Evidence codes: IEA electronic annotation

Associated genes (1):
- Syne1 (spectrin repeat containing, nuclear envelope 1): implicated via orthology, IEA based on SYNE1 (Hsa)
